# abdominal wall defect

Organism: Homo sapiens
Source: Harmonizome dataset HPO Gene-Disease Associations
Set type: phenotype
Association: gene-phenotype associations by mapping disease genes to disease phenotypes
Measurement: association by data aggregation

An incomplete closure of the abdominal wall. (Human Phenotype Ontology, HP_0010866)

Genes (256):
ABCC9, ABCD4, ACTG2, ADAMTS2, AGA, AGPAT2, ALDH18A1, AMER1, AMH, AMHR2, ANTXR1, AP1S2, AR, ARSB, ARVCF, ARX, ASXL1, ATP10A, ATP6V0A2, ATP7A, ATRX, B3GAT3, B3GLCT, BAZ1B, BCR,
BDNF, BHLHA9, BMP1, BMPER, BRCA2, BRIP1, BSCL2, CBS, CC2D2A, CCBE1, CCDC22, CD96, CDKN1C, CHD7, CHL1, CHRNG, CHST14, CHUK, CLDN19, CLIP2, CNTN4, COL11A1, COL11A2, COL1A1, COL1A2,
COL2A1, COL3A1, COL5A1, COL5A2, COMT, CPLANE1, CRBN, CRKL, CTNND2, CUL4B, CYFIP1, DACT1, DIS3L2, DLL3, DMPK, DNMT3A, DNMT3B, DSE, DUOX2, DUOXA2, DYNC2H1, DYNC2I1, DYNC2I2, EFEMP2, EFNB1,
EHMT1, ELN, ELOVL4, EOGT, ERCC4, EZH2, FANCA, FANCB, FANCC, FANCD2, FANCE, FANCF, FANCG, FANCI, FANCL, FANCM, FBLN5, FBN1, FGD1, FGFR1, FGFR2, FGFR3, FKBP14, FLNA, FLNB,
FRAS1, FREM1, FREM2, FTO, GALNS, GATA6, GJA1, GLB1, GLI3, GLRA1, GLRB, GNE, GNPTAB, GNPTG, GP1BB, GPC3, GPC4, GPC6, GPHN, GRIP1, GTF2I, GTF2IRD1, GUSB, H19, HDAC4,
HDAC8, HES7, HESX1, HIC1, HIRA, HOXD13, HSPG2, HYLS1, IDS, IDUA, IFT80, IGF2, IKBKG, INPP5E, INSR, IRX5, IYD, KCNJ8, KCNQ1OT1, KIF7, LBR, LFNG, LHX3, LHX4, LIMK1,
LRP2, LTBP4, MAN2B1, MAPK1, MASP1, MBTPS2, MECP2, MED12, MEGF8, MEIS2, MESP2, MKS1, MPST, MYH3, NAA10, NEU1, NFIX, NIPBL, NLRP3, NOTCH1, NOTCH2, NSD1, NSDHL, OCA2, OCRL,
OFD1, P3H1, PAFAH1B1, PALB2, PAX6, PAX8, PDE6D, PIEZO2, PIK3R1, PLOD1, PLOD2, PORCN, POU1F1, PRDM5, PROP1, PTCH1, PTDSS1, PYCR1, RAB23, RAB40AL, RAD51C, RFC2, RIN2, ROR2, RPGRIP1L,
RPS6KA3, SALL1, SATB2, SEMA3E, SEMA5A, SERPINH1, SETBP1, SF3B4, SH3PXD2B, SHANK3, SKI, SLC26A2, SLC2A10, SLC5A5, SLC6A5, SLCO5A1, SLX4, SMAD3, SMAD4, SNRPN, SRCAP, STRA6, SULF1, TBL2, TBX1,
TBX3, TCTN3, TG, TGFB2, TGFBR2, THRA, THRB, TMCO1, TMEM216, TMEM67, TMEM70, TNXB, TP63, TPO, TRHR, TRIP11, TSHB, TSHR, TTC7A, UBA1, UBE3A, UFD1, WASHC5, WDR19, WDR35,
WNT3, WNT5A, WT1, YWHAE, ZBTB24, ZEB1

Link: http://compbio.charite.de/hpoweb/showterm?id=HP:0010866
